# cellular response to glucose starvation

Organism: Drosophila melanogaster
Source: Gene Ontology annotations
Aspect: biological process
Evidence codes: IBA biological aspect of ancestor

Any process that results in a change in state or activity of a cell (in terms of movement, secretion, enzyme production, gene expression, etc.) as a result of deprivation of glucose.

Genes annotated directly (2):
- AMPKalpha (AMP-activated protein kinase alpha subunit): involved in, IBA
- SNF4Agamma (SNF4/AMP-activated protein kinase gamma subunit): involved in, IBA

Identifier: GO:0042149
Parent terms: is a cellular response to starvation
